Body_wall_muscle
Homo sapiens, Enrichr library Jensen TISSUES

Set type: genes or proteins expressed in a tissue or cell type
Resource: http://tissues.jensenlab.org/

Genes (11):
PLOD1, SNX8, SLC36A3, UBE4B, PRPF40B, DBNL, UBE4A, CALHM1, PTGES3, HSBP1, MSGN1
